# central nervous system myelination

Organism: Macaca mulatta
Source: Gene Ontology annotations
Aspect: biological process
Evidence codes: IBA biological aspect of ancestor; IEA electronic annotation

The process in which neuronal axons and dendrites become coated with a segmented lipid-rich sheath (myelin) to enable faster and more energetically efficient conduction of electrical impulses. The sheath is formed by the cell membranes of oligodendrocytes in the central nervous system. Adjacent myelin segments are separated by a non-myelinated stretch of axon called a node of Ranvier.

Genes annotated directly (2):
- GPM6B (glycoprotein M6B): involved in, IBA
- PLP1 (proteolipid protein 1): involved in, IBA

Genes annotated directly: involved in, IEA (4):
- SOX10 (SRY-box transcription factor 10)
- B4GALT6 (beta-1,4-galactosyltransferase 6)
- B4GALT5 (beta-1,4-galactosyltransferase 5)
- CNTNAP1 (contactin associated protein 1)

Further genes annotated to more specific terms (6):
- CLU (clusterin)
- CNTN1 (contactin 1)
- FA2H (fatty acid 2-hydroxylase)
- MIOS (meiosis regulator for oocyte development)
- MYRF (myelin regulatory factor)
- TENM4 (teneurin transmembrane protein 4)

Identifier: GO:0022010
Synonyms: myelination in central nervous system
Parent terms: is a axon ensheathment in central nervous system; is a myelination; part of oligodendrocyte development
Child terms with annotated genes: central nervous system myelin maintenance (3); central nervous system myelin formation (3)
